GO term: chloride:monoatomic cation symporter activity
Species: Danio rerio
Database: Gene Ontology annotations
Description: Enables the transfer of a solute or solutes from one side of a membrane to the other according to the reaction: cation(out) + Cl-(out) = cation(in) + Cl-(in).
Identifier: GO:0015377
Parent terms: is a chloride transmembrane transporter activity; is a monoatomic anion:monoatomic cation symporter activity
Child terms with annotated genes: sodium:chloride symporter activity (17); potassium:chloride symporter activity (14)
Aspect: molecular function
Evidence codes: IDA direct assay; IEA electronic annotation

Genes annotated directly (1):
- slc12a2 (solute carrier family 12 member 2): enables, IDA PMID:31367042; IEA

Genes annotated directly: enables, IEA (15):
- slc12a1 (solute carrier family 12 member 1)
- slc12a10.1 (solute carrier family 12 member 10, tandem duplicate 1)
- slc12a10.2 (solute carrier family 12 member 10, tandem duplicate 2)
- slc12a10.3 (solute carrier family 12 member 10, tandem duplicate 3)
- slc12a2l (solute carrier family 12 member 2-like)
- slc12a3 (solute carrier family 12 member 3)
- slc12a4 (solute carrier family 12 member 4)
- slc12a5a (solute carrier family 12 member 5a)
- slc12a5b (solute carrier family 12 member 5b)
- slc12a6 (solute carrier family 12 member 6)
- slc12a7a (solute carrier family 12 member 7a)
- slc12a7b (solute carrier family 12 member 7b)
- slc12a8 (solute carrier family 12 member 8)
- slc12a9 (solute carrier family 12 member 9)
- zgc:153039 (zgc:153039)

Further genes annotated to more specific terms (12):
si:ch211-117c9.5, si:ch211-132b12.2, si:ch211-132b12.3, si:ch211-132b12.6, slc18a2, slc6a1a, slc6a1l, slc6a2, slc6a22.1, slc6a6a, slc6a8, zgc:158427
